LINC00905 (Homo sapiens): relations recorded in curated interaction databases

LINC00905 interacts with TRIM55 (BioGRID) [PMID 31391242]; TRIM63 (BioGRID) [PMID 31391242].